KLF5 (KLF transcription factor 5)
Homo sapiens, LncTarD

Positively regulated targets (5):
- CASC15 (cancer susceptibility 15): Breast cancer, interact with protein, tumorigenesis(+);cancer progression(+); PMID 30389133
- DANCR (differentiation antagonizing non-protein coding RNA): Gastric cancer, transcriptional regulation, cell autophagy(+);cancer progression(+); PMID 34548487
- RP1 (RP1 axonemal microtubule associated): Breast cancer, transcriptional regulation, cancer progression(+);prognosis; PMID 31073122
- IGFL2-AS1 (IGFL2 antisense RNA 1): Basal-like breast cancer, transcriptional regulation, cell growth(+);cell survival(+); PMID 34052325
- BBOX1-AS1 (BBOX1 antisense RNA 1): Non-small cell lung cancer, transcriptional regulation, prognosis; PMID 33931086
